Signature: InVitro_Glesne06_217genes
Species: Homo sapiens
Database: GeneSigDB
Description: SuppTable2. Genelist of MRSLs that begin to increase at certain times
Tissue: In Vitro
Study organism: Human
Platform: Affymetrix human genome U133 (HG-U133A and HG-133B)
Source paper: PMID 16618722, SuppTable21

Genes (206):
SRPX, PRODH, STMN2, PHF21A, CCNB2, SLC2A3, ESS2, C19orf18, SERPINB9, AKR1C2, STMN3, MPZL2, RAPGEF5, ESPL1, ZNF880, DUSP10, BCR, NOC4L, DDR1, SEMA4C, BHMT, KLF15, TGFBI, ABCG1, NFATC2,
GDPD5, MLPH, SP2, GPC1, CCDC152, PDLIM1, CELF5, CTSH, CALR, PRSS3, AC068134.10, RNF19B, HK2, CDC42BPB, RIPK4, CDC42EP3, PIDD1, TLE2, SETD9, BASP1, CYP1A1, SPINT1, KRT19, TWIST2, EFNB2,
MKNK2, NLGN1, SURF1, PALM, AC016683.6, LY6K, EMX2OS, GGT6, TNC, SERF1A, TNFRSF6B, ZKSCAN4, POU2AF1, INSR, VCAN, IGFBP5, HLA-DPB1, GSTM3, IL15RA, GBP3, SOS1, CFAP276, MARK4, NQO2, CITED2,
NEBL, IL3RA, AC011242.6, MEX3A, TNFRSF1A, OAF, HMGA1, PSMB9, RGS3, LACRT, CLPB, FUT8, SEMA3C, HIPK2, PIK3R3, KIF27, MME, SLC30A1, SIX3, ITPKB, LRRC4C, DMD, ITGB4, COX8C, SEMA4B,
ZNRF1, GNAS, EGFR, TRPV2, IRF4, COL18A1, HOPX, STK35, MIB2, MIR7-3HG, TAGLN, AURKAIP1, GJA4, HOXA5, DCTN2, INF2, KDM4B, ZNF416, CDCP1, GSTM1, SYS1, TSSK6, TRAF3IP3, BAZ2A, FHOD3,
LPL, COPS8, NTNG1, C10orf53, CDR2L, ANGPTL2, CALHM2, RAD1, ABCA1, LAMA5, ARHGEF17, THSD4, CDC14B, MYO10, PSPH, EFNA1, PIM1, SALL3, NGEF, SAT1, SH2D3C, DUSP4, NR1D1, SMG6, CXCR4,
ARRDC2, RP11-384J4.1, ZNF792, PKD1, MFAP2, NYNRIN, DLL4, CLDN7, KRT81, PCGF1, HEXIM1, TSC22D1, VEPH1, BCL6, SDC1, CCNG2, NES, NUP210, SPAG6, KHNYN, ADA, LRATD1, ADAM19, ARHGEF7, KLF9,
ZER1, UNKL, ITPR1, SLC25A35, WDR91, GLDC, SYCE3, MYLIP, CDH17, EFNA3, CHST1, PLA2R1, CHRNA3, CIMAP1A, ISG20, SEC14L2, FAM120C, LIX1, CREBRF, ZNF517, PRDM15, ARAP2, PDE3A, ZCWPW1, CREB3L1,
SLIT2, COL5A1, CD59, NCOR2, SFRP1, ST8SIA4
